Gene set: tbx1
Organism: Homo sapiens
Source: Harmonizome dataset GeneRIF Biological Term Annotations
Set type: biological term
Association: gene-biological term associations from literature-supported statements describing functions of genes
Measurement: association by literature curation
T-box 1. This gene is a member of a phylogenetically conserved family of genes that share a common DNA-binding domain, the T-box. T-box genes encode transcription factors involved in the regulation of developmental processes. This gene product shares 98% amino acid sequence identity with the mouse ortholog. DiGeorge syndrome (DGS)/velocardiofacial syndrome (VCFS), a common congenital disorder characterized by neural-crest-related developmental defects, has been associated with deletions of chromosome 22q11.2, where this gene has been mapped. Studies using mouse models of DiGeorge syndrome suggest a major role for this gene in the molecular etiology of DGS/VCFS. Several alternatively spliced transcript variants encoding different isoforms have been described for this gene. [provided by RefSeq, Jul 2008] (NCBI Entrez Gene Database, 6899)

Genes (3):
HOXD10, SHH, TBX1
